# peptidase activity

Organism: Candidozyma auris
Source: Gene Ontology annotations
Aspect: molecular function
Evidence codes: IEA electronic annotation

Catalysis of the hydrolysis of a peptide bond. A peptide bond is a covalent bond formed when the carbon atom from the carboxyl group of one amino acid shares electrons with the nitrogen atom from the amino group of a second amino acid.

Genes annotated directly: enables, IEA (18):
- B9J08_000785
- B9J08_001510
- B9J08_003157
- B9J08_004549
- B9J08_004553
- B9J08_004648
- B9J08_004673
- CJI97_001098
- CJI97_002119
- CJI97_003564
- CJI97_003594
- CJI97_003596
- CJI97_004121
- CJI97_004207
- CJI97_004779
- CJI97_005173
- CJI97_005268
- SAP7

Further genes annotated to more specific terms (153):
B9J08_000023, B9J08_000063, B9J08_000216, B9J08_000251, B9J08_000495, B9J08_000523, B9J08_000598, B9J08_000602, B9J08_000658, B9J08_000828, B9J08_000871, B9J08_001019, B9J08_001286, B9J08_001402, B9J08_001506, B9J08_001642, B9J08_001877, B9J08_001905, B9J08_001955, B9J08_002149, B9J08_002151, B9J08_002233, B9J08_002271, B9J08_002272, B9J08_002406,
B9J08_002428, B9J08_002618, B9J08_002637, B9J08_002767, B9J08_002806, B9J08_002962, B9J08_002992, B9J08_003340, B9J08_003490, B9J08_003571, B9J08_003593, B9J08_003594, B9J08_003662, B9J08_003674, B9J08_003707, B9J08_003800, B9J08_003911, B9J08_003912, B9J08_003928, B9J08_003946, B9J08_004329, B9J08_004363, B9J08_004526, B9J08_004551, B9J08_004552,
B9J08_004586, B9J08_004705, B9J08_004843, B9J08_004854, B9J08_004888, B9J08_004907, B9J08_004925, B9J08_005044, B9J08_005088, B9J08_005105, B9J08_005184, B9J08_005287, B9J08_005335, B9J08_005353, B9J08_005445, B9J08_005446, B9J08_005478, B9J08_005565, CJI97_000030, CJI97_000069, CJI97_000211, CJI97_000252, CJI97_000276, CJI97_000398, CJI97_000525,
CJI97_000604, CJI97_000889, CJI97_001039, CJI97_001086, CJI97_001094, CJI97_001127, CJI97_001198, CJI97_001222, CJI97_001320, CJI97_001353, CJI97_001550, CJI97_001630, CJI97_001632, CJI97_001763, CJI97_001775, CJI97_001811, CJI97_001814, CJI97_001815, CJI97_001950, CJI97_001956, CJI97_001972, CJI97_002095, CJI97_002112, CJI97_002140, CJI97_002143,
CJI97_002566, CJI97_002588, CJI97_002630, CJI97_002672, CJI97_002690, CJI97_002822, CJI97_002861, CJI97_002907, CJI97_003033, CJI97_003063, CJI97_003229, CJI97_003350, CJI97_003509, CJI97_003644, CJI97_003749, CJI97_003781, CJI97_003840, CJI97_003859, CJI97_003865, CJI97_004095, CJI97_004109, CJI97_004110, CJI97_004274, CJI97_004392, CJI97_004556,
CJI97_004564, CJI97_004604, CJI97_004804, CJI97_004823, CJI97_004880, CJI97_004899, CJI97_004900, CJI97_004901, CJI97_004903, CJI97_004926, CJI97_004949, CJI97_005009, CJI97_005103, CJI97_005128, CJI97_005135, CJI97_005189, CJI97_005213, CJI97_005371, CJI97_005418, CJI97_005436, CJI97_005504, CJI97_005529, CJI97_005561, SAP1, SAP2,
SAP3, SAP4, SAP5

Identifier: GO:0008233
Synonyms: hydrolase, acting on peptide bonds; peptide hydrolase activity; protease activity
Parent terms: is a hydrolase activity; is a catalytic activity, acting on a protein
Child terms with annotated genes: endopeptidase activity (96); ATP-dependent peptidase activity (5); cysteine-type peptidase activity (17); serine-type peptidase activity (34); metallopeptidase activity (52); exopeptidase activity (25); ubiquitin-like protein peptidase activity (11); aspartic-type peptidase activity (28); threonine-type peptidase activity (17)
